Organism: Canis lupus familiaris
Source: Gene Ontology annotations
Aspect: cellular component
Evidence codes: IBA biological aspect of ancestor

Genes annotated directly (2):
- CDK4: part of, IBA
- A0A8I3N1C2: part of, IBA

GO term: cyclin D1-CDK4 complex
A protein complex consisting of cyclin D1 and cyclin-dependent kinase 4 (CDK4). Cyclins are characterized by periodicity in protein abundance throughout the cell cycle. Cyclin-dependent kinases represent a family of serine/threonine protein kinases that become active upon binding to a cyclin regulatory partner.
Identifier: GO:0097128
Parent terms: is a cyclin-dependent protein kinase holoenzyme complex
